GO term: cell periphery
Species: Schizosaccharomyces pombe
Database: Gene Ontology annotations
Description: The broad region around and including the plasma membrane of a cell, encompassing the cell cortex (inside the cell), the plasma membrane, and any external encapsulating structures.
Identifier: GO:0071944
Parent terms: is a cellular anatomical structure
Child terms with annotated genes: plasma membrane (341); cell cortex (241)
Aspect: cellular component
Further genes annotated only to more specific terms: 496
Evidence codes: HDA high-throughput direct assay; IBA biological aspect of ancestor; IDA direct assay; IEA electronic annotation

Genes annotated directly (14):
- rgf2 (RhoGEF for Rho1 Rgf2): is active in, IBA
- pho842 (inorganic phosphate transporter): is active in, IDA (existence overlaps single-celled organism vegetative growth phase) PMID:34147496 | located in, IEA
- rgf3 (RhoGEF for Rho1, Rgf3): is active in, IBA
- gas1 (1,3-beta-glucanosyltransferase Gas1): located in, IDA PMID:21124977
- rgf1 (RhoGEF family guanine nucleotide exchange factor Rgf1): is active in, IBA
- rga4 (Rho-type GTPase-activating protein Rga4): is active in, IDA PMID:19646873; IDA PMID:20870879
- cki3 (serine/threonine protein kinase (CK1 family) Cki3): is active in, IDA PMID:26525038 | located in, IEA
- gap1 (GTPase-activating protein Gap1): is active in, IDA (existence overlaps cellular response to pheromone) PMID:24147005
- ucp3 (GTPase-activating protein Ucp3): is active in, IDA PMID:21107719
- SPOM_SPAC8C9.04 (uncharacterized protein): is active in, HDA (existence overlaps mitotic cell cycle phase) PMID:22146723
- pho84 (inorganic phosphate transporter): is active in, IDA (existence overlaps single-celled organism vegetative growth phase) PMID:34147496 | located in, IEA
- css1 (inositol phosphosphingolipid phospholipase C Css1): is active in, IDA PMID:11514435; IBA
- pub1 (HECT-type ubiquitin-protein ligase E3 Pub1): is active in, IDA PMID:11956316
- gas2 (1,3-beta-glucanosyltransferase Gas2): located in, IDA PMID:21124977

Genes annotated directly: located in, IEA (7):
- aps2 (AP-2 adaptor complex subunit Aps2)
- gmf1 (actin regulatory protein gmf1)
- kin1 (MARK/PAR-1 kinase Kin1)
- pdr16 (sec14 family protein)
- pho841 (inorganic phosphate transporter Pho841)
- pil1 (lipid binding protein Pil1)
- pil2 (eisosome BAR domain-containing protein Pil2)
